Organism: Homo sapiens
Source: miEAA, miRWalk GO mature

microRNAs (16):
- hsa-let-7b-5p
- hsa-miR-10a-5p
- hsa-miR-140-3p
- hsa-miR-16-5p
- hsa-miR-17-5p
- hsa-miR-18a-3p
- hsa-miR-192-5p
- hsa-miR-193b-3p
- hsa-miR-196a-5p
- hsa-miR-20a-5p
- hsa-miR-24-3p
- hsa-miR-320a-3p
- hsa-miR-615-3p
- hsa-miR-671-5p
- hsa-miR-92b-3p
- hsa-miR-99a-5p

microRNA set: GO0008054 cyclin catabolic process
